incomplete prospore membrane closure
Schizosaccharomyces pombe, PomBase single-locus phenotype annotations

A cellular process phenotype in which the prospore membrane begins to form and enclose the nucleus, but the leading edge does not close completely, leaving a gap in the membrane.

Identifier: FYPO:0004952
Synonyms: incomplete forespore membrane closure
Parent terms: is a abnormal prospore membrane formation

Genes whose perturbation gives this phenotype (3):
- meu14 (sporulation specific PIL domain protein Meu14): meu14delta (deletion, microscopy) PMID:12759375
- mug27 (protein kinase Mug27/Slk1): mug27delta (deletion, microscopy) PMID:18411246; mug27-K191R (amino_acid_mutation, Not assayed or wild type, microscopy) PMID:18411246
- sst4 (ESCRT 0 complex subunit sst4): sst4delta (deletion, microscopy) PMID:17951524
